Organism: Homo sapiens
Source: DSigDB
Evidence: text mining of abstracts

Genes named with it (21):
- NELFCD (negative elongation factor complex member C/D): PMID 23226271, 24158722, 21924027, 22731727, 22931800, 22001899
- IL10 (interleukin 10): PMID 23092234, 22733840, 22733840, 22927709, 24164087, 24993070
- TRAPPC9 (trafficking protein particle complex subunit 9): PMID 20107898, 20423862, 21402977, 23671450, 22898286
- ALB (albumin): PMID 22129195, 21378156, 21784410, 24029379, 24029379, 21660539
- DNAI1 (dynein axonemal intermediate chain 1): PMID 20581409, 22816878, 22251011, 20673983, 24841163, 22868522
- IL27 (interleukin 27): PMID 21924027, 21372631, 22739408, 23573194, 22898287, 22244736
- PLXNA3 (plexin A3): PMID 22964926, 23704078, 22198975, 22541245, 20167143, 21875545
- IL6 (interleukin 6): PMID 20375754, 22500185, 24164087, 21084452, 21169556, 23148608
- OPTN (optineurin): PMID 21945271, 23980116, 23158492, 23158492, 24164087, 20646342
- MMP9 (matrix metallopeptidase 9): PMID 22000442, 22000442, 24880571, 22546485, 24176116
- BFAR (bifunctional apoptosis regulator): PMID 25034297, 22383665, 22559839, 23141888, 23141888, 21545619
- IRF6 (interferon regulatory factor 6): PMID 22634316, 21169556, 21480283, 20729385, 23183768, 20388003
- IL4 (interleukin 4): PMID 23387852, 23387852, 24158722, 21924027, 21372631, 22739408
- TNF (tumor necrosis factor): PMID 20889339, 20889339, 22733840, 22868522, 21988215, 23158492
- NR3C1 (nuclear receptor subfamily 3 group C member 1): PMID 23562201, 19800019, 21434575, 21878659, 24717973, 21903370
- CD4 (CD4 molecule): PMID 22763675, 21074892, 20205594, 20027654, 23251336, 24735374
- IL13 (interleukin 13): PMID 24574125, 21477425, 21761706, 24717954, 22032120, 23214314
- IL5 (interleukin 5): PMID 21577101, 24704289, 22613110, 22927709, 22931800, 22931800
- BBS9 (Bardet-Biedl syndrome 9): PMID 24389462, 21233029, 20884303, 21391487, 23416292, 24463045
- RNASE3 (ribonuclease A family member 3): PMID 21761706, 21557718, 21112193, 24717791, 22568828
- ARCN1 (archain 1 coat protein complex I subunit delta): PMID 21334552, 22046961, 20850023, 20820136, 21299472, 20816833

Compound: Pulmicort Nebuamp
